Organism: Mus musculus
Source: miEAA, GO Annotations indirect mature

microRNAs (11):
mmu-miR-674-5p, mmu-miR-136-5p, mmu-miR-3473c, mmu-miR-3473d, mmu-miR-713, mmu-miR-124-3p, mmu-miR-544-5p, mmu-miR-34a-5p, mmu-miR-717, mmu-miR-509-5p, mmu-miR-3097-3p

microRNA set: BRCA1-B complex (GO:0070532)
